GO term: regulation of kinetochore assembly
Species: Mus musculus
Database: Gene Ontology annotations
Description: Any process that modulates the rate, frequency, or extent of kinetochore assembly, the aggregation, arrangement and bonding together of a set of components to form the kinetochore, a multisubunit complex that is located at the centromeric region of DNA and provides an attachment point for the spindle microtubules.
Identifier: GO:0090234
Parent terms: is a regulation of chromosome organization; is a regulation of protein-containing complex assembly; is a regulation of organelle assembly
Regulates: regulates kinetochore assembly
Aspect: biological process
Evidence codes: IBA biological aspect of ancestor; IEA electronic annotation; ISO sequence orthology; ISS sequence or structural similarity

Genes annotated directly (3):
- Rnf4 (ring finger protein 4): involved in, ISS; IEA; ISO
- Senp6 (SUMO/sentrin specific peptidase 6): involved in, ISS; IBA; ISO
- Trappc12 (trafficking protein particle complex 12): involved in, ISS; IEA; ISO
